multiple congenital anomalies-hypotonia-seizures syndrome 3
Mus musculus, Alliance of Genome Resources disease annotations

A multiple congenital anomalies-hypotonia-seizures syndrome that is characterized by neonatal hypotonia, lack of psychomotor development, seizures, dysmorphic features, and variable congenital anomalies involving the cardiac, urinary, and gastrointestinal systems and that has material basis in homozygous or compound heterozygous mutation in the PIGT gene on chromosome 20q13.

Identifier: DOID:0080140
Synonyms: GLYCOSYLPHOSPHATIDYLINOSITOL BIOSYNTHESIS DEFECT 7; GPIBD7; Light Fixation Seizure Syndrome; MCAHS3; M Syndrome
Parent terms: is a autosomal recessive disease; is a multiple congenital anomalies-hypotonia-seizures syndrome; is a retinitis pigmentosa; is a intellectual disability; is a Glycosylphosphatidylinositol Deficiency; is a Multiple Abnormalities
Evidence codes: IEA electronic annotation

Associated genes (1):
- Pigt (phosphatidylinositol glycan anchor biosynthesis, class T): implicated via orthology, IEA based on PIGT (Hsa)
